Organism: Homo sapiens
Source: Harmonizome dataset Pathway Commons Protein-Protein Interactions
Set type: interacting protein
Association: protein-protein associations from low-throughput or high-throughput protein-protein interaction data
Measurement: association by data aggregation

Genes (763):
ESD, H4C6, HSPA5, H2AZ2, MACROH2A1, TBC1D15, RPS19, CFL1, RPL7, PPP1CC, LASP1, EIF3D, NDUFA5, DHX15, NQO1, SET, EIF4H, HSPA1B, COMT, RPL31, RPA2, RPL8, EEF1E1, PRPS2, GDI2,
IGHG1, FLNC, DDX5, ADAMTSL4, AP2S1, EIF2S3, MYL12B, PSMD9, ATP5F1B, NOP58, PDHA1, RPS11, NDUFS1, HBA2, YWHAB, TOP1, HSD17B10, RAE1, GRB2, NTRK1, BAG2, SARS1, CCT6A, NUCLEOLIN, GNAI3,
PNP, ETF1, SIPA1, DDX6, ARF6, NACA, TIAL1, ALDH1B1, HSPE1, TOP2A, SF1, RPS18, SRSF6, SEPTIN7, SMARCA4, PFDN2, AP2A2, EIF3B, CSNK2A1, ALYREF, SPTBN1, VDAC1, FLNB, GANAB, RAC1,
DLD, GCN1, RBM3, LSM12, EIF3L, MCM5, CIRBP, AK2, SNRPE, OLA1, SART3, HSPA8, COPB1, LARS1, RPL21, HNRNPF, CSNK1A1, S100A7, SNRPA, MEMO1, HSPG2, DDX42, NTRK2, RPS8, ERLIN2,
FEN1, EPRS1, TK1, BOLA2, ACAT1, POLR2C, NUP155, ACP1, VAMP8, RSL1D1, RANBP1, RPS16, RCC1, ATXN2L, HNRNPU, RPL11, GSTK1, HSPB1, FERMT3, PSMA2, ENO1, MDH2, UTP18, RNH1, ANXA1,
RPN1, GART, ACTN4, EIF4E, KRT16, DDX17, SF3A3, PRRC2C, RPS3A, CLIC1, PCMT1, PSMD13, DRG1, MACF1, IPO7, SLC3A2, SSB, APRT, MCM2, MPP1, DNAJB1, PCBP1, PPIA, GSTO1, RAB10,
EEF2, ILF3, CYCS, KRT2, ITSN2, MYBBP1A, HMGB2, AHNAK, AGFG1, FUBP3, KRT18, MTHFD1, DAB2, SLC2A1, RPLP2, SNAP23, CORO1B, EIF3F, IDI1, ACOT13, SYK, LGR4, NUP214, TTC9C, CCT3,
NTRK3, S100A8, PHB1, HNRNPAB, ECPAS, RPL23A, DDOST, GTF2B, BLVRB, SDHB, ATP5F1A, VIM, SEPTIN2, STXBP3, UBR4, GAPDH, EIF3C, SNX3, FLOT1, KIF2C, NUP93, CLTA, RPL4, APOBEC3C, KPNB1,
H2BC13, PTBP1, PARP1, CNBP, HSPD1, VPS28, NUP188, LRRC59, SLC25A1, HNRNPM, RPL3, RCC2, RARS1, TUBB, RPS2, RPS7, TGM2, TUBB4B, TXN, G3BP1, PAFAH1B3, CD2AP, SRSF1, LONP1, DARS1,
KANK2, BAG6, DDX1, PPP2R1A, PSMA4, NUDC, RPSA, RPL18, TNPO1, SUB1, SSRP1, EIF5, RPL26, IGF2BP1, SRP14, IQGAP1, GSTP1, GNB1L, SRSF9, YWHAH, ABCF1, TRAP1, H1-5, RAP1B, RPL36,
IARS1, RPL35, EIF3K, GTPBP4, MSN, HSP90AB1, PKM, TKT, MYC, PAICS, RPL15, CSNK2B, RPS4X, SNU13, CAD, NOP56, SRP9, FN1, FLNA, DNMT1, PDCD6IP, ABCE1, ELAVL1, G6PD, XRCC5,
TCERG1, PUM1, NECAP2, UBE2M, PGAM5, C1QBP, TCP1, LMNB1, RPS28, TPM3, IGF2R, MBNL1, RFC4, SNRPB, PRKD1, PMVK, TTLL12, SRSF3, ARHGEF1, PSMC6, EIF3A, ARPC3, UBE2N, PDIA6, RPL13A,
HNRNPK, YARS1, QKI, CTSH, PFKP, FDFT1, RPL28, CHD4, TFAM, SLIRP, ITGA5, PPP2CA, ACACA, VPS26A, PPIL1, DHX16, ATP6V1B2, VCP, SMAP2, PELP1, RPS10, CORO1C, IGF2BP2, FASN, MRPS6,
RPS5, H1-4, HEATR1, TARDBP, RBBP4, CAPNS1, PHB2, PYCR1, MAP4, YTHDF2, MARS1, ARL2, ITGAV, RPL5, PRPF4, IST1, MRTO4, ANXA2, HNRNPA2B1, U2AF1, PABPC4, CCAR1, PSMA3, DBN1, RAB11B,
AIMP2, ATP5PO, PPID, CRK, CPSF7, RPS23, NHP2, MYO18A, HADHA, RPS13, HBG1, RTCB, CPSF6, IPO4, HNRNPL, SMCHD1, PA2G4, NPM1, HNRNPH1, ACTC1, PGK1, HSPA9, RPS21, PDLIM5, CTSD,
RPL17, FKBP4, UBL5, NTPCR, CDC73, BZW2, EIF3E, GOLGA7, QARS, RTRAF, PCNA, ACSM3, PSMB2, HNRNPH3, PFN1, RAC2, LARP1, ATP5F1C, RAN, CCT5, ATP5ME, H2BC11, PDCD5, PIN1, KRT5,
MAPK1, KRT31, NGF, HIP1R, CRKL, EIF4A3, ILF2, PES1, HNRNPH2, TFRC, EEF1B2, H2BC12L, NAA38, PICALM, NUP205, MIF, MDN1, NDUFA2, RPS15A, HDAC1, NDUFV2, U2AF2, RBMX, CCT7, TPR,
RPS26, LMNA, IMPDH2, CACYBP, TRIM28, PDAP1, MCM3, RPLP0, PRDX3, GLUD1, EEF1D, RPL32, SNRNP70, GP1BB, EPS15, RPL19, KRT1, ARF5, NDUFA9, VCAM1, SNRPA1, ATAD3A, EMG1, MYH10, PSMD11,
RAP1A, STON2, PHGDH, HNRNPA3, RPS6, SYNCRIP, PPT1, ERLIN1, PSMB3, PTPN23, PABPC1, NAPG, YBX1, PSMB1, RPS15, RPL29, PSMA6, EPN1, SNRNP200, CLTC, EPS15L1, RPL27A, BYSL, SRI, USP15,
BUB3, MRPS34, ANP32B, IMMT, XPO5, CBL, PCBP2, ILK, STIP1, KHSRP, HNRNPC, HK2, PRPF3, RPL13, CAPRIN1, YWHAG, BROX, PI4KA, VASP, MCM6, CAPN1, ST13, SND1, MYL4, HSP90AA1,
PRPF8, SEC24C, PFKL, PRKDC, TOMM34, LDHB, SEC61B, DIMT1, PPP1CA, TUBB6, DAZAP1, SAR1A, AKR1C1, PDCD10, NARS1, PSMG2, ACTR3, RACK1, CAPZB, NGFR, HNRNPR, NAT10, RPL10A, VPS35, CNN2,
DDX39B, PPA1, SDCBP, CAPZA1, EBNA1BP2, PSMD12, ANKRD17, RAB7A, NAPA, GLRX3, UCK2, MOB4, ACTBL2, YWHAQ, CLIC2, STMN1, RAVER1, CHMP2A, MAPRE1, SAR1B, RPL6, PTGES3, SFPQ, HMGA1, CLIC5,
PRMT1, UBC, GMPS, AFDN, CKAP5, DDX21, DDX3X, HP1BP3, KRT19, SEC22B, CHMP4B, MRPL19, INPPL1, DHX30, PRDX6, FARSB, H2AC1, RPS24, HBG2, PSMC5, CLTB, NDUFS3, SNRPD2, GALE, RPS3,
AKR7A2, PSMD3, RPS14, SEPTIN9, PLEC, ANKHD1, PSMA1, RPS27, RAB5C, AP2B1, HNRNPA1, LGALS1, HMGB1, LCP1, UPF1, CNOT1, SF3B3, RBM14, DNM2, COASY, PSME3, PSMB6, PRMT5, SNRPD3, CCT8,
FLOT2, RPS20, USP39, HIP1, LYPLA1, HBZ, LRPPRC, DYNC1H1, STOM, YWHAE, AARS1, HBE1, EIF3I, RSU1, ACLY, STAT5B, VDAC2, DIAPH1, RPL18A, UBE2L3, DECR1, EIF4G2, APOE, EIF4G1, PIK3R2,
MCM7, SLC25A5, RPL24, CCT2, PRDX2, FAU, TAGLN2, DNAJC7, LSM3, H3-4, PTPN11, RBM12, ALDOA, ESYT1, SEC31A, COPE, RPL22, ITGB1, PSMB5, VTA1, CELF2, FUBP1, CAND1, UBE2NL, NUP210,
PCM1, HNRNPA0, XPO1, CHCHD3, RAB35, MYH9, CAP1, NSUN2, SCRIB, PAFAH1B2, RPA1, UBAP2L, YES1, MRPL13, CDK1, PRKCB, H1-10, SDHA, ACO2, ZW10, ITGA4, KPNA2, ESYT2, SF3B1, FUS,
AP2M1, ALDH18A1, PSMA7, NONO, ACTR2, PSMD2, EDC4, XRCC6, BMP2K, SNRPF, STX4, POLR1C, WDR36, HNRNPDL, IGF2BP3, EPB41, SSBP1, EIF2S1, RPS25, RALY, IPO5, SNRPD1, HNRNPD, NAA15, MRPS23,
SUPT5H, SCAP, MACROD1, PSMG1, PHF5A, RPL30, RPL7A, FBL, GALK1, EIF5B, MATR3, CSE1L, EIF4A1, PPP1CB, PUF60, MTREX, GAR1, CPNE1, RPL38, TARS1, SEC23B, EFTUD2, RBM4, DDX47, VCL,
CCT4, RPL10, VAPA, ARPC4, RPL12, RUVBL2, FSCN1, ASNS, RAP2B, ZYX, TMPO, KRT8, RPS9, SMARCA5, TIA1, AP2A1, PRPF19, TLN1, NUDT21, RPL14, PPIH, KRT10, KARS1, CBX3, MYL6,
KRT6A, YWHAZ, MRPS28, SRM, LDHA, EMD, PSMA5, CLNS1A, VARS1, NCBP1, DDX18, LRBA, PDHB

Gene set: KIDINS220
kinase D-interacting substrate, 220kDa.  (NCBI Entrez Gene Database, 57498)
Link: http://www.ncbi.nlm.nih.gov/gene/57498
